Organism: Homo sapiens
Source: Enrichr
Each entry lists proteins located in a subcellular compartment.

HCC827 Unclassified M2 30609389: MT-ND5, IMMP2L, PNPLA8, COXFA4L2, SLC25A30
MCF7 Unclassified N1 30609389: PARP2, GEMIN4, ZNF517, TADA1, TOB2, BTRC, ZSCAN2, MAP9
H322 Unclassified N4 30609389: SSB, TOX2, IPPK, VNN2, HSF1, TUSC1, MAD2L1BP, ABITRAM
U251 Unclassified N4 30609389: CFDP1, PUS10, HSF1, BOD1, RPA2, GTF2F1, GTF2E1, RNF4

Collection: SubCell BarCode
